# pha-4 (Defective pharyngeal development protein 4) (part 3 of 3)

Organism: Caenorhabditis elegans
Source: GTRD 18.06
Method: at least one ChIP-seq meta-cluster of the factor in the promoter, -1000 to +100 bp from the transcription start site

Bound genes, continued:
B0464.6, C17G1.14, T06H11.t2, C06B3.7, btb-16, D2021.5, fem-3, drh-3, rab-8, orc-4, C30C11.14, Y116A8C.50, C14B9.10, gly-7, puf-8, H05C05.1, Y48G1A.1, air-2, mrpl-39, T21B6.15, pptr-2, C24H11.t1, ZC21.11, T28D9.11, atgp-1,
R03G5.6, eif-2D, C30G4.4, T08B2.13, 21ur-6650, T20D4.13, ncx-2, 21ur-11604, aprt-1, C50E3.5, C16E9.18, R186.3, F47G4.13, lap-2, W09C2.7, ugt-61, B0412.6, lmd-2, pgp-14, 21ur-8450, mef-2, snr-1, T19A5.12, taf-4, F58B3.6,
T04C12.14, F59E12.14, anmt-1, hpo-10, C45B2.6, rps-25, 21ur-6749, C38H2.2, Y76A2B.8, T09F3.6, anr-54, C36E6.2, F16A11.8, K02C4.7, W03F9.1, mev-1, pes-9, F46F5.15, 21ur-13651, F41D9.t4, cyc-1, ucr-1, F47B8.17, F45D3.16, K10F12.1,
T04C12.21, C34E11.8, Y50D4C.9, 21ur-941, tsp-12, F28C1.10, nhr-186, exos-3, F54D5.7, K09E2.3, gon-14, spp-14, C36E6.11, F43G6.8, F20D1.15, asna-2, vnut-1, C17H12.34, E03H4.8, 21ur-6144, nhr-64, gcn-2, vps-4, F10D7.6, K12H4.t1,
dph-3, vps-45, F46G11.11, mir-71, ptr-5, 21ur-11589, dnj-24, sls-2.17, fbxc-54, T26C11.4, nipa-1, 21ur-5114, ugt-20, mir-1831, F22D3.7, fbxa-59, gst-28, lin-3, fbxa-90, 21ur-10325, slc-17.8, Y119D3B.12, C15H7.6, T26C11.9, F01G4.6,
cest-25, rps-12, 21ur-8399, asp-9, 21ur-9519, W01C8.5, K08A8.28, C13C12.7, C16E9.9, 21ur-14790, dhs-12, ell-1, sup-36, ZK809.5, Y47D3A.20, lec-10, K08A8.23, 21ur-14200, Y69A2AR.t2, 21ur-5664, slc-25A32, F33H2.3, Y47G6A.14, bath-46, T12C9.7,
F30F8.1, F33C8.6, srlf-7, F49E7.t1, R31.7, R05F9.9, pbs-4, epg-5, F10E9.4, sld-2, F17C8.3, Y15E3A.11, spe-48, rpt-4, F16B12.1, his-8, ran-4, algn-6, M05B5.10, mfsd-8.3, hmg-4, C03H5.3, F22E5.21, T08G5.11, mdh-1,
C02F5.10, znf-598, Y53F4B.54, smc-6, fbxa-34, vps-36, F18G5.t2, asm-2, hmg-6, F43C9.t1, F44D12.17, nspb-11, mir-66, cts-1, 21ur-8209, ppgn-1, DL2.1, utx-1, Y39G10AR.26, M03D4.78, ttm-2, rotr-1, ZK809.12, T10B9.12, rnf-145,
21ur-15595, F30H5.3, C40H1.7, stau-1, 21ur-12807, lron-1, tsp-15, F52H3.6, C07H6.9, C42D4.18, drr-1, fbxa-158, 21ur-8796, F55B12.10, sec-61.A, mir-251, linc-78, C01B10.49, nduf-9, Y47D3B.22, 21ur-15064, islo-1, C50F4.4, F41D9.t1, F28B4.8,
K03C7.14, spgt-1, mrp-2, F12F6.15, T25C12.8, slcr-46.3, C34E11.2, egl-30, 21ur-1242, R10E8.6, ZC123.5, dip-2, mes-2, nhr-232, luc-7L3, F32A6.12, spe-36, cup-14, C49C3.21, 21ur-1815, pgp-2, T07H6.t1, hrpf-2, F26E4.4, sams-5,
nuc-1, citk-2, gda-1, zyg-8, gpa-17, aipl-1, frm-4, M163.15, Y71G12B.37, ZK938.1, R160.9, clec-126, cdc-6, linc-27, M88.11, abhd-3.1, Y75B12B.16, vps-72, 21ur-9408, gcsh-2, F46B6.15, C49F5.9, Y53F4B.9, cnb-1, 21ur-2841,
21ur-12336, C01C10.2, R11H6.5, mpz-3, fbxa-73, T23F1.t1, R153.5, fbxa-10, wago-4, F32B6.13, T13H2.6, vps-37, C33G3.4, gst-33, ubc-6, efr-3, npp-21, Y110A7A.21, T10B5.3, let-711, 21ur-6263, fem-1, T24A6.20, cyc-2.1, hsp-16.1,
tomm-40, rsf-1, 21ur-12960, ttx-1, C25F6.17, D1073.3, tag-294, 21ur-15386, F27C1.4, 21ur-12756, maph-1.1, ngat-1, C37C3.1, R31.2, 21ur-13370, 21ur-13262, dnj-9, rpl-4, T03A1.5, rps-15, ZK809.10, F52H2.14, madf-2, sssh-1, natb-1,
F54C9.3, bcl-7, F52H2.t1, ttm-5, T01C8.8, F46H6.7, B0393.10, fos-1, kin-20, 21ur-8481, C03C11.7, 21ur-2168, R08E3.3, cyp-35A2, T24D8.11, F59A6.11, nhr-231, C07H6.2, R148.3, C16A11.2, 21ur-982, nuo-6, hmg-11, F57C2.5, Y65B4A.2,
K01G5.10, cas-1, ife-4, 21ur-981, galt-1, K02B9.9, T28F3.5, F53F8.5, ZK632.11, 21ur-11738, atf-6, chs-2, H03A11.12, rbx-1, crh-2, fbxa-99, ZK669.2, Y37E11B.10, moc-3, nrf-6, T24H7.6, 21ur-3499, ZK617.14, mir-44, mcm-3AP,
M03C11.1, srgp-1, C56C10.15, dus-2, F09B12.3, R11.t2, pgm-3, Y82E9BR.t1, F38A6.8, nhr-125, C52E12.t2, acs-19, H32C10.96, H14A12.3, T04F8.7, gpcp-2, ZK285.2, slc-36.4, snf-6, gck-1, C05G6.5, 21ur-11982, gly-5, 21ur-3915, ubc-19,
F26D11.12, T19E7.25, daf-31, akap-1, K07F5.12, R151.12, F29C4.12, F25H2.15, 21ur-7955, F41D9.6, Y55B1AR.2, Y50E8A.2, C12C8.t6, kgb-1, agns-1, Y105C5B.1419, cap-1, F55C7.9, C49A9.10, gly-13, 21ur-15028, C02D4.16, 21ur-15062, rpr-1, T09B4.22,
21ur-9628, ppm-1.H, sup-5, lsm-4, F12F6.13, dhhc-10, C44H9.5, C08F11.3, mecr-1, F45B8.9, F44E7.13, krr-1, H08M01.1, F02C12.3, 21ur-12911, Y24D9A.6, F54D5.17, C53B7.3, tofu-6, sws-1, C34E7.5, btbd-10, ZK131.11, enu-3.1, yars-2,
R11.t1, stdh-1, dnj-13, sid-2, spig-12, Y71F9AR.5, 21ur-7665, lec-7, num-1, ZK686.2, F41D9.15, mak-2, H30A04.12, F44A2.10, rec-1, F16A11.9, F19G12.9, F42A10.7, dhrs-4, Y47H9C.14, 21ur-8785, Y47G6A.32, Y46G5A.15, swd-2.2, 21ur-13371,
plk-1, rpt-1, Y73B6BL.27, rad-50, 21ur-13723, C16C2.9, D2096.7, crp-1, eat-2, ZK1290.14, sumv-1, C55A6.1, 21ur-7199, C28A5.2, F26G1.3, uso-1, nhr-203, K08A8.6, rfth-1, F41B5.1, D1007.22, lin-61, K12G11.7, W08E3.4, mir-8186.2,
C08E8.4, degt-1, T19H5.7, C29H12.10, C04F12.17, 21ur-9015, tomm-20, Y39B6A.74, R12C12.13, ZC190.15, 21ur-2021, Y67D2.2, ergi-3, C54G4.7, elo-2, scc-1, W03G11.21, ndua-5, C53B7.8, Y46G5A.36, F52C9.t1, 21ur-5511, 21ur-7288, Y116A8B.4, drap-1,
C43G2.26, srh-191, npp-13, C26E6.13, 21ur-11090, T28B8.11, 21ur-7428, sdpn-1, C34D4.4, ddx-17, mir-43, Y55F3BR.1, epg-4, F31E3.10, C37C3.9, cyn-1, F57G12.6, tbck-1, dli-1, cyn-12, natc-1, aat-1, ppm-1.G, C50F4.1, 21ur-15186,
mel-26, mib-1, nhr-88, clec-205, 21ur-9601, Y43F8B.12, sls-2.4, ndk-1, H06I04.14, linc-125, ZK617.24, 21ur-4687, nos-3, exo-1, mmab-1, B0041.9, T06E8.4, Y75B8A.7, F49E11.2, cpz-1, F47B8.2, act-2, klp-7, mrps-24, rpl-28,
21ur-7761, elo-9, C09H10.13, T25C12.7, nfm-1, gbb-1, C05G5.7, Y105C5A.1268, Y38E10A.33, W01A11.18, C49H3.14, 21ur-4406, 21ur-5828, Y49G5B.6, tba-7, F22B7.t4, fntb-1, F08A7.1, T19E7.22, C14A11.9, srpr-1.1, Y37A1A.4, nas-29, Y62F5A.12, F40H3.16,
rpn-8, ZC487.7, sec-3, 21ur-12778, trap-2, Y17G7B.17, ZK228.4, R13.7, 21ur-14460, ints-11, prel-3, C04F5.9, misc-1, Y71H2AM.3, piit-1, nduv-3, F11A6.11, M03D4.76, 21ur-11705, sre-48, rig-1, coq-3, kbp-5, F31A3.3, Y71H2AM.12,
Y38A10A.7, 21ur-6078, ccdc-47, unc-64, F10G7.5, twk-33, ZK945.13, sri-5, C16B8.t3, T04C12.22, fbxa-164, rps-10, dcaf-1, C34E11.18, F41G4.10, ZC190.4, pqn-27, D2096.14, C04C11.8, cdk-8, swsn-1, plc-4, lys-2, spe-39, nprt-1,
M02F4.t2, idhg-1, rbm-26, F35B12.11, panl-3, wac-1.1, F59B10.7, C04A2.11, T05E7.1, mrpl-47, K07A1.10, Y53C12A.t1, F55G7.6, nspg-4, meic-1, cest-3, C15H11.11, hpr-17, 21ur-4914, cyp-25A4, 21ur-5279, sup-7, K02A4.4, ZK863.8, C25A1.16,
pold-2, 21ur-2722, F36H1.17, K02D7.8, exc-15, F15B9.14, snx-17, hpo-40, Y32G9A.13, C13B4.5, 21ur-7749, C02D4.10, feh-1, K03H9.8, impt-1, F36D4.10, 21ur-5560, K06G5.6, F20D6.9, lsy-12, Y67A10A.14, rsl-24D1, C15C7.12, rps-11, F54C9.12,
fbxb-85, cyp-33E2, ubc-18, afd-1, strl-1, T01H3.8, M117.12, 21ur-12386, tbcb-1, R13.6, T01B4.3, C12D8.24, stn-2, fubl-3, mrps-18B, F35B12.10, R08D7.8, R12E2.17, tag-322, C39D10.14, rod-1, 21ur-13480, M57.t1, lgl-1, tps-2,
F49E2.5, K02C4.2, ifbp-1, ges-1, 21ur-10612, slc-30A5, 21ur-6308, ugt-46, C10H11.14, C52G5.t1, 21ur-7892, Y57A10A.37, F07C3.14, F53H10.4, M88.9, sep-1, cpr-4, 21ur-15024, pqn-39, Y41E3.459, T28B4.t2, H35N09.t1, nubp-1, praf-3, egg-5,
npp-24, sec-15, F33H2.6, R07B1.11, gss-1, F11E6.8, clpp-1, sma-3, ugt-9, C40H5.14, F14B4.t1, Y92H12A.t1, kcc-2, T15B12.t1, T12D8.5, T16G1.18, Y57G11C.1135, ZK546.18, Y79H2A.2, ZC455.1, rps-18, 21ur-944, cal-3, mir-354, F10E9.5,
F42C5.14, F53C11.5, Y77E11A.18, spd-2, gid-7, csa-1, 21ur-10581, nola-3, srh-171, ints-5, klp-13, C18E9.9, F28F5.10, C01B10.45, pitr-1, Y60A9A.6, K10C3.8, 21ur-2296, Y70C5C.1, C46C2.8, sma-10, tmed-1, gpi-1, npp-27, F29A7.3,
F57G12.3, ZC64.7, ckb-4, fbxa-85, 21ur-14688, 21ur-617, fut-2, W06H8.12, F11A6.3, anr-20, rbm-25, myo-1, fubl-1, pfs-2, mtg-1, twf-2, F13B12.3, rmd-2, Y105E8A.2, M04F3.4, ZK131.14, npp-5, jmjd-4, T14B4.3, hda-1,
C17H11.2, 21ur-3758, WBGene00019359, W06H8.14, C37H5.16, W06H8.5, cyp-13A12, C34F11.10, 21ur-9109, usp-33, B0395.10, C04C11.13, linc-87, pfd-5, F52C12.2, arx-3, 21ur-14312, linc-50, 21ur-6860, H14N18.4, T07D3.2, Y105C5A.1272, fbxa-31, acbp-6, F08G2.5,
Y55F3BR.19, gex-3, 21ur-14482, F52D10.7, 21ur-4841, M106.6, 21ur-2221, T20B12.3, tag-131, wrk-1, Y92H12A.8, F09E5.23, ZK1236.1, F46F11.8, rpl-31, cep-1, F48A9.2, 21ur-8200, nhr-256, T19B4.8, B0218.5, Y51A2D.13, lin-53, T23E7.2, T21B10.11,
F59C6.18, xpo-2, F36D4.9, lec-1, 21ur-10547, F59A7.8, dbn-1, pxf-1, clec-5, Y56A3A.37, linc-82, 21ur-2072, fbxa-156, Y43F8C.3, F45H7.t1, F54D7.8, nspa-9, catp-6, unc-98, cyp-32B1, crml-1, duox-2, cct-5, Y52B11A.3, F08G12.5,
sas-7, H01A20.3, F12D9.18, lec-12, nhr-238, 21ur-11602, F53B3.3, 21ur-3685, K09G1.1, 21ur-81, npr-30, Y22D7AL.10, F32B4.t1, R08D7.4, pqn-80, thum-1, 21ur-1661, ntl-3, K09E9.4, F57C9.4, ccch-3, nol-56, sym-3, C35A11.10, C09E8.1,
F40F9.15, coa-3, cnp-3, T22C1.5, Y54E10BR.2, scl-2, nol-16, Y97E10AL.4, F33A8.11, jun-1, F21F12.2, app-1, M03F4.12, prp-19, F53G12.12, M03F4.4, pabp-2, fbxa-141, mfsd-12, K01A12.t2, T19D7.11, Y57G11A.225, 21ur-8297, 21ur-7616, F56F11.7,
C33H5.13, T07F12.10, alg-2, R07B1.18, gbas-1, tbc-18, pgp-1, oac-7, K07C11.11, T04C4.3, vps-28, citk-1, C14H10.2, apb-1, 21ur-10530, rtw-6, R02D5.18, ptc-1, hsp-3, hira-1, Y66D12A.10, B0303.4, hpo-28, K07C10.3, C02D5.2,
pvf-1, K02E7.6, Y51F10.7, F44E7.9, usp-5, slc-30A9, psf-3, ZK262.2, F58F9.3, zip-1, F59C12.11, W10G11.t2, R03C1.1, hat-1, ubxn-6, C34E7.7, frpr-15, kars-1, zhit-3, viro-2, W02G9.7, K04C2.10, C30F12.2, cdc-42, T12G3.9,
Y50D7A.8, hst-6, fbxa-150, ndub-7, C01G10.10, 21ur-5162, R106.8, F15H10.9, hpo-11, F52E10.8, Y45G12B.2, snpc-1.1, emre-1, lin-54, hrg-5, gem-4, rcor-1, ugtp-1, eri-12, F13H6.12, Y39A1A.t1, F52H2.10, 21ur-14513, gob-1, Y54E10A.10,
21ur-9313, fbxc-29, spp-5, dlc-1, JC8.17, nhr-112, K07G5.5, 21ur-11474, linc-33, gap-1, msra-1, ceh-100, ppm-1.D, tftc-1, pri-2, epn-1, abf-6, Y40B1A.6, 21ur-156, Y46G5A.40, sftb-1, T18D3.9, nhr-180, C18B12.9, hrg-10,
tim-1, sptf-3, spp-18, lin-2, lhgd-1, Y54G2A.70, rpl-24, rpb-11, T09A12.6, D1053.4, F22B7.9, T07H6.t2, egl-27, B0393.12, F38H4.16, T03F1.12, K06G5.8, T08A9.15, clic-1, R11H6.2, F46G10.4, F28E10.1, scp-1, C53A5.18, T21H3.1,
cbp-2, rfl-1, 21ur-13808, K11H12.13, 21ur-15008, ZK688.7, Y55D5A.1, C10G11.6, dnj-25, ZC204.14, Y73F8A.12, F14H12.3, sqv-3, dim-1, cyp-13A5, skpt-1, T14B4.t1, F46F2.12, ttr-26, taf-3, ZK742.4, K02A4.14, C28A5.t3, T24H10.4, R02F2.1,
adm-4, 21ur-12119, T23F2.3, T23E1.7, C06A1.9, C49F5.11, T24D8.16, T24B8.21, cids-1, his-68, fipr-2, T01B7.5, mcd-1, cgr-1, ugt-19, gsy-1, elo-1, R07B1.5, 21ur-10599, C23H4.6, T04C10.7, nex-2, phg-1, 21ur-11556, fkb-1,
ZK792.4, F39C12.1, T11F9.24, 21ur-7512, ver-4, golg-4, T24G10.2, egli-1, ZK381.59, col-185, Y53F4B.11, 21ur-5156, rsu-1, daf-22, tfg-1, tag-267, T10E9.2, dlat-2, rbc-2, 21ur-5520, 21ur-9489, K02B9.10, mir-2213, K10D3.10, C04G6.12,
C02B4.13, sqrd-1, K10H10.12, F55A12.5, lem-4, F45E1.5, F09G8.7, lgg-3, pik-1, lin-38, F28F8.11, mrp-3, Y24D9A.14, hrg-9, VC5.2, Y48G8AL.13, B0523.6, cyp-33E1, rme-8, wdr-5.1, dct-18, F45H7.9, Y54E10A.17, H06I04.8, rpl-12,
F54C9.16, tag-243, F38A6.9, T13H10.15, rps-20, his-5, eelo-2, mlc-7, 21ur-9614, math-34, men-1, bag-1, ZK1290.13, F10D11.2, F08G2.13, F54B8.4, npp-20, hsp-16.20, 21ur-13535, C15H7.4, R06C7.12, F35A5.8, pqn-87, Y38C1AA.1, K08B5.5,
F31E8.16, 21ur-4144, sls-2.16, sls-2.18, R03E9.9, dgat-2, Y105C5A.24, ipla-7, C03G6.17, F42A9.17, B0507.3, unc-43, 21ur-4388, Y57G11B.t1, scpl-3, iff-1, ZK1240.2, K09C8.11, clec-78, C37A2.t1, K02A4.t1, K01F9.6, F28H6.4, B0205.9, inx-11,
let-99, DL2.2, F26F12.11, F48C5.8, xbp-1, ile-1, rft-2, cnnm-2, rml-1, C25F6.25, dnj-10, cars-2, T19A5.11, ehs-1, F28D1.13, 21ur-12740, F47B8.4, ard-1, mys-4, rsa-1, M79.15, kcnl-4, hcf-1, mrpr-1, micu-3,
B0348.10, 21ur-13350, C45G9.2, dhs-28, ept-1, F21C10.14, zip-5, W06F12.8, hlb-1, K10C3.4, pak-2, C38C6.t1, met-1, math-46, enol-1, C06E8.6, F59B10.3, exoc-7, fbxc-23, linc-105, 21ur-1509, ZC64.13, rsp-3, F46F3.23, 21ur-13380,
tpp-2, cdf-2, stdh-4, D1054.8, W03A5.2, cyl-1, 21ur-11274, Y48A6C.4, Y23H5B.10, lro-1, aco-2, riok-2, R107.5, R06F6.8, WBGene00017953, par-2, eif-4A3, C39D10.1, apa-2, ZC239.6, ttll-4, twk-32, sel-15, nduv-2, T14F9.2,
trpl-2, C14F5.10, mrpl-1, sel-12, ZC504.8, eif-3.C, K04F10.1, blmp-1, T01B4.7, dpf-3, pho-11, C29E4.13, F54H5.14, C51F7.4, C25F6.12, F26F2.8, T22B11.8, ZK593.13, B0361.13, set-6, fbxa-9, F13G3.7, Y76A2B.9, F22E5.13, sdhb-1,
21ur-10802, K08A2.14, cdc-48.2, Y71H10A.4, icp-1, npp-1, lido-16, 21ur-12378, nlp-4, lias-1, rplp-2.1, Y102A11A.15, cct-6, 21ur-7825, W04D2.14, Y59C2A.2, C16A3.6, D1086.18, Y34B4A.2, F58A3.6, bub-3, Y17G9B.5, fah-1, F32H2.10, fbxa-55,
fcho-1, Y38E10A.24, ugt-24, T09B4.t2, unc-112, C16B8.t1, C14F11.24, 21ur-10002, ooc-5, zipt-7.2, nhr-57, C05E11.3, 21ur-5309, mif-1, Y106G6D.8, H14A12.8, 21ur-8108, lipl-5, ZK994.7, R12C12.5, F54C9.14, rde-10, F28C6.11, fbxa-27, T04C12.15,
sop-3, znf-207, F17C11.12, col-63, par-3, F23C11.2, F13D11.13, H08J11.9, F31E8.17, K02A11.11, ZK792.7, ubc-7, dot-1.1, cyp-37A1, F01F1.15, srz-42, F22F4.9, C16C2.10, ymel-1, C37A2.8, 21ur-15522, pas-2, R07E5.7, C26F1.14, C45E1.6,
ilkp-1, T25B2.2, madf-9, let-49, F35A5.14, haf-4, T21C12.9, nit-1, tbcd-1, C25F9.10, fbxc-33, gei-17, hsr-9, linc-22, F40G9.5, C10C6.8, T24D1.2, otpl-5, E02D9.1, ZK622.8, 21ur-8220, nceh-1, gst-9, 21ur-14797, bath-15,
F36H1.13, sna-3, H19M22.9, T01C1.t1, Y25C1A.t2, cec-3, pbrm-1, F49H6.8, T24F1.8, vtip-1, ncs-2, C32D5.11, lin-36, F40F8.11, ima-3, fbxa-69, gid-8, M106.3, Y54G11A.2, M57.3, eif-2Balpha, F27B10.t1, F31F7.6, F54E2.1, pot-1,
ttr-41, mrps-18C, 21ur-10719, 21ur-10941, T26A8.4, M02D8.3, F11A5.15, memb-2, pcf-11, C06B8.15, ctns-1, F46H6.5, F23F1.5, etr-1, sqv-1, imb-1, cpt-2, csn-1, W06F12.3, K08H10.15, T09B4.15, H41C03.3, imp-2, swp-1, srpa-72,
F25B5.6, ZK546.2, F57H12.10, K11D9.8, eif-1, T23F1.t2, nhr-206, F52H2.3, C05B10.15, rabr-1, T22D1.19, clec-168, K02A11.7, paa-1, F10E9.11, nhr-177, 21ur-4267, lis-1, nhr-207, T24B8.22, F07C3.9, T23G11.12, 21ur-5716, rpb-5, mir-51,
21ur-5888, aagr-2, vps-33.2, acs-2, sdha-1, cec-5, fbxa-219, 21ur-2480, asd-2, WBGene00007069, ant-1.1, M03A8.6, ZK262.t1, acr-25, R11G10.t2, ZK795.3, ugt-17, acs-7, T13H2.9, ipla-1, 21ur-9510, Y54G11A.4, ZK970.10, C23H3.9, AH9.7,
nhr-56, nhr-35, pash-1, C31E10.6, marc-6, 21ur-14903, 21ur-8345, pmk-2, C04F1.5, fln-1, set-10, F25D7.9, C49F8.10, str-39, F16F9.14, tres-1, M176.5, 21ur-10089, F13H8.11, eef-2, ifa-1, mdt-18, sek-4, math-18, lmn-1,
vpat-1, mir-253, H06I04.6, K01A12.9, ZK484.11, F39E9.10, shc-1, K08F9.3, F02D10.t2, lin-15B, 21ur-15674, rmh-2, WBGene00015275, F29F11.19, F09G2.2, Y71F9AR.6, ZK1320.9, nhr-83, grk-1, 21ur-15622, F48E8.8, K02D10.1, F58A4.6, F57G12.11, 21ur-9027,
rga-5, srr-3, 21ur-10177, arf-1, linc-8, tsp-1, lido-13, T10C6.15, vdac-1, T04C12.16, F12F6.16, hacd-1, intk-1, K01G5.11, T04G9.8, sup-37, fem-2, F39B3.6, Y39B6A.70, F11A5.20, rbbp-5, snr-7, Y71H2B.8, F09E5.9, T13H10.9,
21ur-1681, ZK899.1, ntl-2.1, F18G5.6, 21ur-9639, Y39A3CL.7, M163.19, srd-4, F43G6.15, F55H12.3, 21ur-12950, nhr-61, bet-2, F56D5.3, B0001.3, F47F2.10, did-2, F40F9.10, gst-13, T19C3.11, 21ur-14295, com-1, F22G12.8, lpd-2, Y43F8C.22,
sin-3, Y37E11AM.3, him-17, B0511.12, K08B12.6, hprt-1, 21ur-276, nadk-1, Y43F8B.23, F42C5.4, dars-1, ZK742.3, K02E10.6, nhr-32, C36A4.12, dcn-1, mfsd-10, T19A6.1, unc-15, clx-1, F49E7.4, C46F11.8, hxk-2, sut-2, ccg-1,
ZK858.6, rpl-19, R160.11, K08F4.14, T28B11.14, F08C6.5, T09B9.4, F46F3.10, anmt-2, 21ur-12308, F56D2.3, acox-1.1, nath-10, kin-14, mir-4935, Y39A1A.22, nhr-97, gpap-1, B0350.84, cul-5, F53F4.12, T24D3.3, ZK973.11, dct-16, Y54F10AM.8,
AH10.8, ZK1290.22, mars-1, T28B11.13, Y113G7A.13, his-35, fdx-2, 21ur-2693, cnx-1, C02F5.15, F55A3.7, mre-11, Y37E3.29, F52D1.2, K08B5.t1, trpl-5, W07G4.8, R10D12.7, F36G3.7, C27C12.4, C08F11.116, D2005.4, gsox-1, T22B2.8, Y37A1B.335,
ZK1010.10, F13C5.5, ncr-1, C26F1.3, acbp-1, T10E9.13, C04C11.1, 21ur-12444, F19D8.9, F27C1.2, col-71, gmps-1, E01G4.3, ubr-5, rad-23, K08D12.3, F25F2.4, 21ur-2760, C14F11.27, K07C10.6, R02D5.23, 21ur-1572, F12F6.17, max-2, F13H6.10,
thoc-3, F42H10.16, W09C5.1, C45E5.3, Y116A8C.9, C47G2.3, gpx-1, dhs-2, M01H9.9, C09E7.7, ttr-48, mcm-4, F59F3.10, C52B11.5, 21ur-1520, Y39B6A.34, 21ur-915, F39B3.5, nhr-107, sec-10, W03B1.9, F28F5.4, fbxa-67, F28H6.7, T27A3.12,
K09E9.3, C52E12.9, uba-1, gpa-7, let-502, F47F6.15, ife-2, 21ur-15445, T06D8.13, B0361.3, fbxa-18, F55A11.1, rps-23, F40H3.1, fbxa-128, 21ur-5370, C42D8.t1, T19D7.8, 21ur-2376, C14B1.2, rbm-7, ZC21.8, ZK1248.17, rpt-2, gfl-1,
rte-1, mtr-4, rpl-18A, 21ur-14378, B0496.1, ZC116.1, R07A4.2, algn-5, cyp-29A2, cpt-5, C18D11.3, 21ur-9114, jmjd-1.2, F15G9.t1, F21A3.10, Y53C12B.1, myrf-1, swt-6, VZK822L.2, T08G2.4, idhb-1, T01B6.8, rpb-8, lin-56, atg-18,
H35N09.2, F44A2.5, ddo-2, kup-1, F26F12.15, W02H5.17, ape-1, smu-1, 21ur-3774, T12G3.2, K03H1.7, Y76B12C.3, 21ur-6247, nhr-71, C15F1.14, myo-5, lgc-11, rheb-1, dyci-1, Y39B6A.5, C15C8.9, C24A3.12, F56F11.2, 21ur-7683, mvb-12,
txdc-15, T27D1.4, F33C8.7, srw-86, W03C9.5, ZK836.3, F33C8.8, T02E9.11, 21ur-13226, C37C3.2, C18A11.13, rbm-3.2, sna-2, hpo-34, dhs-8, nac-3, eor-2, F08G2.4, M01E5.3, sea-2, C13G3.6, cpna-2, C30B5.2, 21ur-5924, nspg-1,
Y104H12A.t1, syx-4, haf-9, C45B11.2, tmed-13, F45F2.10, M70.5, F02E9.5, W06H8.17, lig-4, C34F6.14, C42C1.12, 21ur-2471, C44C11.t2, 21ur-1996, Y45F10D.16, F18H3.7, 21ur-5745, Y37A1B.330, urm-1, ZK792.1, 21ur-9683, 21ur-12120, nssp-71, C33E10.9,
ceh-39, efl-3, C01G10.15, linc-131, decr-1.1, 21ur-1840, mpdu-1, pigx-1, 21ur-14622, nep-17, ippk-1, K02D10.8, C48B4.3, 21ur-12360, E01G4.7, R06C1.8, moag-4, C53B7.2, F56A12.8, Y39A1A.28, C46G7.1, F42A10.5, dhs-13, C37C3.16, ZK1321.4,
cgt-3, ZK1127.5, ttb-1, dhs-1, M117.1, sir-2.2, enri-1, ari-1.2, F22E12.10, zfp-3, sams-3, fkh-9, mca-2, T05A12.3, R13H4.11, ethe-1, dnj-16, pbs-6, linc-135, pfd-4, F55F3.7, cex-2, bath-40, mpst-3, 21ur-1625,
C08G9.9, vha-13, dnc-3, C26C6.13, tos-1, F38E11.9, eat-18, C45B11.6, shc-3, trpa-1, aptf-2, F35G2.8, ivd-1, C18A11.t1, C27H6.5, W04A8.1, ZC412.5, alh-6, C17E4.10, F52B10.16, cyp-33C7, C52B9.16, C14B9.t1, dvc-1, C39F7.7,
F22D6.14, Y47H9C.8, fat-6, srpr-1.2, Y106G6H.1, ets-6, mir-82, ostf-4, vps-24, npp-8, F16F9.13, sls-2.9, F58H1.6, K08E7.t1, wdr-48, sax-2, F49D11.t1, 21ur-6715, rgs-2, M79.6, T19A5.13, phf-34, F08G12.3, T25G3.1, nfx-1,
C24A3.10, rpl-18, Y23H5A.9, fzo-1, F56C9.8, C14C10.8, T14G8.3, abhd-5.1, F36G3.2, C18D4.8, C06G1.t2, hum-1, ins-39, rbg-1, F28F8.12, got-2.2, F27D9.11, W02F12.10, Y71H9A.9, C18C4.17, taf-12, trr-1, aars-1, ari-1.1, 21ur-11432,
R186.8, nduf-6, sdc-1, 21ur-5744, Y53G8AR.6, smcr-8, cpsf-2, acs-21, F57G8.12, F08B12.4, F10C1.11, mbk-2, rpl-36, T26H5.10, dcp-66, K08F9.1, acl-11, C35D10.18, Y104H12D.2, F54H12.9, 21ur-11384, fbxa-65, Y111B2A.25, hmg-1.2, 21ur-14492,
C34E11.19, C14F11.33, Y57G11C.3, 21ur-14619, mtl-1, Y111B2A.33, F47E1.9, ins-12, T23F6.3, Y41E3.1, scly-1, F13H6.16, lnp-1, C03A3.8, gsto-1, manf-1, linc-153, C14B9.15, C04A2.13, coa-4, sqv-6, 21ur-1730, ucr-2.2, 21ur-11631, hpr-9,
rps-29, nhx-1, 21ur-2764, K11C4.2, C02F12.t1, arx-6, F29B9.11, arrd-21, uvs-1, 21ur-10569, Y67H2A.10, rgr-1, cisd-3.1, sup-24, srdf-2.2, 21ur-7810, linc-84, 21ur-5333, mir-238, eif-3.B, F31E8.19, ttr-33, 21ur-8844, eat-16, T11B7.6,
F25F2.1, F52B11.2, W09G10.t2, icd-1, C01G8.10, ZK287.11, T06D8.15, WBGene00016041, mut-16, Y37E11AM.2, C28G1.t1, F52E10.7, rha-1, F08G5.t3, C15C6.3, 21ur-12499, D1073.2, efl-1, 21ur-8482, F44E2.7, F09F7.6, Y111B2A.12, B0524.6, btf-1, lin-7,
T01H3.6, ttx-7, R05F9.15, 21ur-7351, 21ur-270, T09B4.13, Y44A6C.1, F13H6.13, tif-1A, W05B5.1, atgl-1, ZK154.6, sec-61.B, F52B10.9, ain-1, idh-1, D1022.4, C34H3.17, fubl-2, pus-1, 21ur-1048, pigb-1, eor-1, dct-11, C53H9.3,
elt-2, snu-13, snr-6, use-1, ZK973.8, dnj-28, nspg-5, F57G12.14, F56C9.10, arx-5, C36A4.14, mpz-5, T23F11.7, F22E10.10, fln-2, Y71G12A.4, C05C10.2, mig-22, C25F6.16, ZK418.7, hrpu-1, F44A6.7, fars-3, spi-4, 21ur-5,
B0495.5, F42G9.10, Y69H2.10, 21ur-13274, T09A5.15, hsp-12.2, pap-1, ztf-18, copz-1, C14B9.14, T06D8.12, C03B1.16, C17H11.6, cdf-1, C16C2.8, B0495.11, ugt-26, tbc-11, Y53C12A.12, sas-5, Y45F10D.7, ctc-3, 21ur-9304, daf-16, bltp-3B,
ZK632.10, C14A11.2, txdc-9, ced-12, suf-1, pbs-1, F52B10.15, F43G6.3, mics-1, F53E10.1, kbp-1, nmt-1, comt-2, alh-8, rpl-5, rsp-5, ubq-1, F44A6.5, Y41C4A.18, C12D8.2, C24H10.2, ZK596.2, R07E3.4, C04A2.t1, ile-2,
swsn-2.2, srr-10, 21ur-10079, W03D2.11, W09G12.7, C16H3.3, clc-15, aakb-2, C44B12.10, 21ur-9710, cox-14, 21ur-7600, Y6E2A.4, F57A8.1, emb-1, trpp-6, tig-2, idha-1, C30G12.9, gphr-1, mpk-1, F13H10.3, Y47G6A.3, pges-2, 21ur-12881,
C42D4.17, F17H10.8, F13H6.11, M05B5.9, F54E4.14, Y39G8B.9, emb-8, C44H9.9, C24A1.6, phaf-1, 21ur-11175, cul-4, ent-1, tsfm-1, crh-1, acy-3, nrde-2, tag-77, W04D2.4, rpn-1, thoc-7, T03E6.13, K08E7.11, cbp-3, tag-273,
snx-13, klp-4, Y38F2AR.14, ipla-6, 21ur-4374, gst-1, M02E1.1, 21ur-13712, clec-266, C04G6.2, F22B3.12, rps-21, klp-3, calu-2, C11D2.4, lfe-2, F22F1.t5, pqn-68, F42G4.5, C43G2.25, mir-75, rgs-5, T20B5.5, sft-4, ifet-1,
pgp-13, Y32H12A.8, Y43D4A.t2, F28F8.9, K02F2.11, F49H6.5, dhs-19, ZK783.t1, 21ur-7265, sym-4, rpl-7A, K10C3.10, atic-1, F59F5.3, rsp-7, Y73B6BL.31, F33C8.9, farl-11, nhl-3, 21ur-13449, Y54G11A.7, pat-4, xbx-9, C54E4.4, C36B1.6,
F52D10.12, gen-1, T22E5.8, che-10, pha-2, txt-4, trm-61A, fbxl-2, lagr-1, dsh-2, DY3.t1, 21ur-15384, mtss-1, K08A8.31, suds-3, arrd-20, EGAP7.2, set-4, F02E8.7, fib-1, F31E3.2, C03A3.4, Y38E10A.t1, cchl-1, rme-1,
F55F10.1, chch-3, tag-343, smy-3, mab-20, dao-6, gldi-3, K09A9.9, C05C9.1, C14B9.11, tnc-2, rcq-5, F13D11.14, mir-77, 21ur-15526, T02E1.2, F53H1.3, ggtb-1, nurf-1, C06G4.t1, 21ur-8830, nhr-11, T12A7.2, cyp-14A1, C06E1.15,
21ur-9596, Y47G6A.22, mir-241, slc-9B.2, K04C2.8, M163.13, F59B1.6, eif-3.E, pars-2, mir-5595, ndub-8, alh-4, Y71A12B.30, sec-62, mrpl-11, H13N06.10, Y39B6A.42, scpr-1, 21ur-13138, F17B5.1, Y37E3.22, C48C5.t2, C52B9.15, F45E1.1, F52D10.10,
F47B7.9, W04A8.6, spr-2, F35G2.20, gfat-1, 21ur-13885, sup-17, Y55F3BR.15, Y39B6A.43, pph-5, C09D8.14, arp-1, K04B12.2, ints-2, cdk-11.2, C25G4.16, syf-3, D2030.2, C40C9.10, F54D7.9, wht-3, F13D11.9, C18F10.7, tag-281, F46H5.3,
xrep-4, K08F8.12, 21ur-10292, bath-36, taf-8, ZC15.11, Y49E10.18, F41D9.9, erp-44.2, R74.8, B0546.4, spsb-1, T22A3.11, C49A9.4, cox-7C, Y71G12B.35, K02F3.15, 21ur-11522, mrpl-58, C39D10.8, F42G4.6, F22F1.5, 21ur-12083, Y57G11C.5, magi-1,
Y42H9B.5, rpc-1, F37H8.6, calu-1, 21ur-6515, 21ur-8949, F09C6.12, F27D4.11, linc-21, F08G2.12, C07D8.6, linc-69, T25E4.t1, idpp-15, hel-1, mccc-1, wve-1, F13D11.3, fbxb-7, 21ur-8216, pptr-1, F52B5.7, lsl-1, icln-1, F38B7.16,
F58D5.2, paf-2, C41G7.8, C35E7.4, uig-1, F32D8.14, C51E3.10, T01H3.9, rplp-2.2, ceh-74, 21ur-14665, ccdc-12, ZK1010.8, sgt-1, F26F12.19, aman-2, C26B2.7, Y4C6B.7, tmbi-4, 21ur-23, VB0395L.1, 21ur-4343, T09A5.17, K05G3.t1, nhr-8,
hum-4, ttm-1, sdz-1, cox-5B, K04F10.3, Y57A10A.39, Y87G2A.18, gpx-7, F15G9.t2, F13D11.7, lsy-22, let-630, Y73F8A.t4, tir-1, C49F8.8, 21ur-12998, T06D8.11, F48F7.6, penr-1, C34C12.2, nhr-47, smcl-1, zhit-1, K11C4.10, T02G6.12,
T28B11.7, tent-5, eif-2Bgamma, F53C11.4, nol-14, utp-20, 21ur-11992, C34G6.12, F40D4.12, F08G2.10, H08J11.12, ZK643.9, H06I04.13, axl-1, twk-11, nhr-132, K08A8.9, elo-5, W03C9.t1, D2096.5, srp-6, fdgt-1, T23G11.11, 21ur-14944, W02F12.4,
fbxa-70, F28C1.11, Y59C2A.3, Y75B12B.11, T15B7.10, ufd-1, lin-14, F09E5.18, F48F7.5, 21ur-13227, C41G7.15, rnp-5, pho-9, F10E9.22, F45G2.t1, fbxa-4, 21ur-12215, D1046.16, 21ur-2717, ZK899.t1, C10F3.15, T13C5.6, mgrn-1, T09B9.8, 21ur-15174,
spd-5, T01G1.t2, nbet-1, dohh-1, C06H5.8, C30F2.2, lin-45, F57B10.18, gstk-2, K02E2.12, ZK829.13, gpb-2, catp-8, Y66H1A.5, C02D4.8, 21ur-3194, K02A4.7, elt-7, sod-1, F55C5.6, cdap-2, his-64, 21ur-14662, T04H1.11, inx-6,
pdl-1, linc-110, 21ur-3044, eif-2Bbeta, chc-1, klp-11, swsn-4, rnp-6, psf-1, F21C3.6, C10A4.9, F18H3.4, disl-2, C25F6.10, W04B5.5, cpsf-1, 21ur-735, 21ur-11954, prx-1, T20F7.1, smc-3, kin-3, clec-62, C16D9.4, T04A8.8,
F44B9.8, smd-1, D2024.14, mcm-10, T23G11.7, ttc-5, F31F4.1, gspd-1, F28F8.t3, scd-1, crn-4, scav-6, nst-1, T06H11.17, cyp-31A1, rncs-1, gst-22, elpc-2, ger-1, rbm-39, F31F7.1, C55A6.10, K07C5.3, nhr-120, 21ur-12675,
math-20, ubl-5, riok-1, 21ur-15294, nas-6, eif-3.D, W04E12.9, sma-1, drh-1, C50F4.6, 21ur-11117, cox-4, C10C5.9, WBGene00010429, T26A5.10, F01D4.5, famh-136, pqbp-1.2, F55B11.4, T09B4.8, R07E5.17, rpl-38, oxy-5, imb-2, 21ur-13241,
21ur-5379, his-63, F56C11.3, nse-1, T06E6.1, ZK678.t1, 21ur-15338, dhs-22, gcc-1, pinn-1, asp-4, anr-12, mif-3, dct-6, M110.10, cyn-15, W09D6.t2, F48C1.6, nhr-46, T10B10.14, pph-4.1, 21ur-13268, pab-1, mtm-3, 21ur-14817,
21ur-901, hach-1, C18B2.5, R12C12.9, epg-6, ndc-80, 21ur-3450, Y71G12B.30, hyl-1, F12F6.1, T24D3.4, T21B10.10, dagl-2, C04A2.9, prp-8, eri-5, Y15E3A.12, Y75B8A.41, F28F5.11, B0272.3, elp-1, 21ur-14873, Y50D4A.10, linc-126, rde-1,
clh-5, srd-35, F32A6.t1, Y71F9AL.9, 21ur-10979, rpl-32, hcp-6, ags-3, T01B6.10, gpx-6, wbp-11, ZK154.8, F46F3.6, Y47D3B.15, T25D10.1, C50B8.5, fbxa-37, 21ur-10734, gei-8, edc-4, mett-10, Y55F3BR.11, gon-4, K11H12.12, gclm-1,
mir-64, zoo-1, gtap-2, F57A10.2, Y69H2.9, B0495.7, AH10.4, C28A5.11, B0205.12, sto-4, spin-4, F54A3.10, R01H2.8, F52H2.5, 21ur-4713, 21ur-12657, taf-10, rpl-17, arrd-18, denn-4, Y39E4B.10, C05D12.8, syx-5, rocf-1, 21ur-14724,
C01A2.1, C18H7.16, Y47D3A.14, C24D10.4, eif-3.H, rpl-23, R10E9.3, lin-28, madf-10, T19E7.23, T24E12.13, M01E5.t1, istr-1, zipt-11, myrf-2, Y53F4B.48, DY3.11, C35B8.3, Y75B7AR.1, F26H11.4, ZK688.5, adm-2, nhr-34, F45E1.13, Y7A9D.65,
cogc-4, F53H1.4, rpl-10L, F37F2.4, reps-1, 21ur-14804, haf-3, C04C11.6, T10B10.4, irld-13, rps-7, F58E6.4, Y57A10A.29, frg-1, PDB1.1, rbpl-1, saeg-1, snpn-1, R04B3.6, R10A10.3, his-61, C24A3.2, eef-1A.1, Y71F9AL.19, C03H12.1,
C15C6.t1
